# chaperonin-containing t-complex

Organism: Homo sapiens
Source: Harmonizome dataset GO Cellular Component Annotations
Set type: cellular component
Association: gene-cellular component associations from curated gene annotations
Measurement: association by literature curation

A multisubunit ring-shaped complex that mediates protein folding in the cytosol without a cofactor. (Gene Ontology, GO_0005832)

Genes (9):
- CCT4 (chaperonin containing TCP1 subunit 4)
- CCT5 (chaperonin containing TCP1 subunit 5)
- CCT3 (chaperonin containing TCP1 subunit 3)
- CCT7 (chaperonin containing TCP1 subunit 7)
- CCT6B (chaperonin containing TCP1 subunit 6B)
- CCT6A (chaperonin containing TCP1 subunit 6A)
- CCT2 (chaperonin containing TCP1 subunit 2)
- TCP1 (t-complex 1)
- CCT8 (chaperonin containing TCP1 subunit 8)

Link: http://amigo.geneontology.org/amigo/term/GO:0005832
